# spinocerebellar ataxia 11

Organism: Homo sapiens
Source: Rat Genome Database disease ontology annotations
Evidence codes: EXP inferred from experiment; IAGP association of genotype and phenotype

An autosomal dominant cerebellar ataxia that is characterized by ataxia, nystagmus, pyramidal abnormalities and peripheral neuropathy, has material basis in mutation in the TTBK2 gene.

Genes annotated directly (1):
- TTBK2 (tau tubulin kinase 2): EXP from CTD; IAGP from ClinVar; IAGP from OMIM; 5 more

Identifier: DOID:0050961
Synonyms: SCA11; spinocerebellar ataxia type 11; TTBK2-related condition
Parent terms: is a autosomal dominant cerebellar ataxia
